Organism: Homo sapiens
Source: miEAA, NPInter mature

microRNAs (101):
- hsa-miR-1183
- hsa-miR-1267
- hsa-miR-1278
- hsa-miR-1286
- hsa-miR-1306-3p
- hsa-miR-130a-3p
- hsa-miR-130b-3p
- hsa-miR-1323
- hsa-miR-138-2-3p
- hsa-miR-142-3p
- hsa-miR-148a-3p
- hsa-miR-154-3p
- hsa-miR-16-2-3p
- hsa-miR-182-3p
- hsa-miR-186-3p
- hsa-miR-18a-3p
- hsa-miR-19a-3p
- hsa-miR-19b-1-5p
- hsa-miR-203a-3p
- hsa-miR-205-3p
- hsa-miR-21-3p
- hsa-miR-216a-3p
- hsa-miR-217-5p
- hsa-miR-22-3p
- hsa-miR-223-3p
- hsa-miR-298
- hsa-miR-301a-3p
- hsa-miR-301b-3p
- hsa-miR-302c-3p
- hsa-miR-3133
- hsa-miR-3136-5p
- hsa-miR-3143
- hsa-miR-3148
- hsa-miR-3161
- hsa-miR-3163
- hsa-miR-32-3p
- hsa-miR-3200-3p
- hsa-miR-330-3p
- hsa-miR-335-3p
- hsa-miR-33a-3p
- hsa-miR-33b-3p
- hsa-miR-340-3p
- hsa-miR-342-3p
- hsa-miR-365a-3p
- hsa-miR-3666
- hsa-miR-371a-3p
- hsa-miR-377-3p
- hsa-miR-379-3p
- hsa-miR-409-3p
- hsa-miR-411-3p
- hsa-miR-4253
- hsa-miR-4274
- hsa-miR-4295
- hsa-miR-4303
- hsa-miR-4326
- hsa-miR-4327
- hsa-miR-433-3p
- hsa-miR-450b-3p
- hsa-miR-454-3p
- hsa-miR-485-3p
- hsa-miR-486-3p
- hsa-miR-487a-3p
- hsa-miR-490-3p
- hsa-miR-494-3p
- hsa-miR-497-3p
- hsa-miR-498-5p
- hsa-miR-501-3p
- hsa-miR-509-3-5p
- hsa-miR-509-3p
- hsa-miR-513c-5p
- hsa-miR-514b-3p
- hsa-miR-515-3p
- hsa-miR-518a-3p
- hsa-miR-519e-3p
- hsa-miR-527
- hsa-miR-548a-3p
- hsa-miR-548a-5p
- hsa-miR-548b-3p
- hsa-miR-548c-3p
- hsa-miR-548d-3p
- hsa-miR-548e-3p
- hsa-miR-548f-3p
- hsa-miR-548g-3p
- hsa-miR-548h-5p
- hsa-miR-548i
- hsa-miR-548j-5p
- hsa-miR-548k
- hsa-miR-548l
- hsa-miR-548o-3p
- hsa-miR-548p
- hsa-miR-548s
- hsa-miR-548w
- hsa-miR-548x-3p
- hsa-miR-559
- hsa-miR-5590-3p
- hsa-miR-561-3p
- hsa-miR-577
- hsa-miR-607
- hsa-miR-653-5p
- hsa-miR-656-3p
- hsa-miR-889-3p

microRNA set: MAT2B
